Organism: Homo sapiens
Source: Enrichr library Rare Diseases AutoRIF ARCHS4 Predictions
Set type: genes associated with a disease
Resource: https://amp.pharm.mssm.edu/geneshot/

Genes (200):
SERPINC1, ACSM5, TMT1A, SERPINF1, HGD, GYS2, LAMB2, CYP2E1, PC, SERPING1, ADH1C, SNX9, MTND4P20, NDST1, RP11-903H12.5, SLC22A1, A2M, NID1, ANGPTL3, MBL2, GNG12, AFM, OSGIN1, NUCB1, CES2,
CPB2, NAT2, PCK1, ITIH4, NR1H4, SQSTM1, FGB, CYP2C8, AGXT, TMBIM1, F2, C8A, CYP4F2, SAA4, STOM, LMNA, ANPEP, SDF4, SLC2A2, A1CF, CP, HPR, AGT, C9, C1S,
TF, HTRA1, NIBAN2, ABCB11, NBL1, PLG, GLUD1, SLC39A7, GNS, CFB, SERPINA1, GRN, PXDC1, KNG1, C1QC, APOA5, CFHR5, OSMR, SERPIND1, G6PC1, IL13RA1, TJP2, ABCD1, SELENOP, HAO1,
ITIH1, MAOB, CFHR2, H6PD, PAH, AOX1, ARHGEF11, MST1, SLCO2B1, CTSA, SLC25A47, TGFBR2, APOC1, PRODH2, NR1I2, ASGR2, CFH, C1R, FAM20C, TBC1D2B, FNDC3B, C3P1, CYP4F12, SEC61A1, RRBP1,
MVP, RP5-966M1.6, TNS3, FTCD, NAGLU, SLC39A14, ITIH3, SORBS3, ALB, C4A, PLOD1, CFI, ALDH4A1, EPAS1, ARG1, MMP14, ARHGEF10L, ATRN, SLC22A7, MGAT1, HP, SLCO1B1, HPD, APOC4-APOC2, CYFIP1,
POR, UGT2B7, ADH1A, ENTPD5, GRINA, EPHX1, TIMP2, CTSZ, ABCG8, STEAP3, SERPINF2, SEC16B, ADAM9, GJB1, TRAM1, F7, C4BPA, GAA, DPYS, HNMT, ZDHHC5, OAF, LAMP1, P4HB, NFE2L2,
HSD17B6, ABCB4, LRP1, C4B, ARHGAP31, FGL1, ORM2, TDO2, FGA, CFHR4, ANXA5, PROC, CYP2C9, SPSB1, MGAT4B, ANO6, HDLBP, PROS1, TPP1, APOH, C2, OTC, F9, AMBP, TPCN1,
F11, CD63, CD81, ITIH2, TGOLN2, ORM1, TMEM63B, HPX, PTTG1IP, CYP4A11, AKR1C4, VTN, CYP27A1, FMO5, GLYCTK, APOC3, C5, ADH6, MAT1A, UGT2B10, HNF4A, INF2, C8B, SNX33, ACOX2

Gene list: Fibromatosis juvenile hyaline
